Organism: Homo sapiens
Source: Enrichr library Rare Diseases GeneRIF ARCHS4 Predictions
Set type: genes associated with a disease
Resource: https://www.ncbi.nlm.nih.gov/gene/about-generif

Genes (200):
ABCC1, ABL1, ACIN1, ACTN1, ACTN4, ADAM15, AKT1, AKT1S1, ANAPC2, ANKRD52, ANXA11, AP3D1, APH1A, ARHGEF11, ARHGEF2, ATXN2L, ATXN7L3, BAG6, BCL9L, BLTP2, CALR, CANT1, CAPN1, CAPNS1, CARM1,
CCAR2, CCDC71, CDC42BPB, CENPB, CERS2, CHMP4B, CHPF2, CIC, CLPTM1, CLUH, CMTR1, CNOT12, CNOT3, CORO1B, CPSF7, CSNK1G2, CTDSP1, CTDSP2, CTNNA1, CUEDC1, DCAF15, DLST, DNM2, DVL3, ECE1,
EIF3B, EIF4G1, EIF4H, ELF4, ERF, ERGIC1, FAM120A, FBRS, FBXL19, FLII, FLNA, FURIN, GAK, GANAB, GATAD2A, GCN1, GIPC1, GNAI2, GNB2, GPR107, GRINA, GTF3C1, HDGF, HDLBP, HNRNPL,
HNRNPUL1, HNRNPUL2, INF2, INPPL1, INTS1, IRAK1, ISY1-RAB43, KDM5C, KHNYN, KHSRP, KIAA2013, KLF16, LAMP1, LASP1, LMNB2, LRP10, LRRC59, MAPKAPK2, MED25, MGAT1, MGAT4B, MINK1, MOGS, MVP, MYH9,
MYO1C, MYO9B, MYOF, NACC1, NCOR2, NDST1, NELFB, NFE2L1, NIBAN2, NOP9, NUCB1, NUMA1, OGFR, P4HB, PACSIN2, PBX2, PCNX3, PHRF1, PIEZO1, PKM, PLCB3, PLXNB2, PNPLA6, POLR2A, PPP1R12C,
PPP6R1, PRKCSH, PRPF19, PRPF8, PRRC2A, PTBP1, PTPA, PTPN23, PXN, RAB1B, RAB35, RAB5C, RAD23B, RANGAP1, REXO1, RNF40, RPS6KA4, RRBP1, RXRA, SART1, SBF1, SBNO2, SCAF1, SDF4, SEC16A,
SEC61A1, SELENON, SENP3, SEPTIN9, SF1, SH3BP5L, SLC12A4, SLC38A10, SLC39A7, SLC4A2, SLC9A1, SMARCD2, SMG5, SNX33, SP1, STAT6, STRN4, SUPT6H, SURF4, SYMPK, SZRD1, TAOK2, TBC1D2B, TBC1D9B, TFE3,
TGOLN2, TLN1, TMBIM1, TMEM127, TMEM250, TMEM259, TMEM63B, TPD52L2, TPM4, TRAF7, TRAPPC10, TRIM25, TRIM28, TUBB4B, U2AF2, UBE2Z, UBTF, UPF1, WDR1, WDR81, WDTC1, XAB2, ZC3H7B, ZDHHC5, ZNF865

Set: Vaginal cancer
